Gene set: MAP4K4
Species: Homo sapiens
Database: Harmonizome dataset PhosphoSitePlus Substrates of Kinases
Description: mitogen-activated protein kinase kinase kinase kinase 4. The protein encoded by this gene is a member of the serine/threonine protein kinase family. This kinase has been shown to specifically activate MAPK8/JNK. The activation of MAPK8 by this kinase is found to be inhibited by the dominant-negative mutants of MAP3K7/TAK1, MAP2K4/MKK4, and MAP2K7/MKK7, which suggests that this kinase may function through the MAP3K7-MAP2K4-MAP2K7 kinase cascade, and mediate the TNF-alpha signaling pathway. Alternatively spliced transcript variants encoding different isoforms have been identified. [provided by RefSeq, Jul 2008] (NCBI Entrez Gene Database, 9448)
Link: http://www.ncbi.nlm.nih.gov/gene/9448
Set type: kinase
Association: substrate-kinase associations from low-throughput or high-throughput phosphoproteomics data
Measurement: association by data aggregation

Genes (3):
RDX, EZR, MSN
